Organism: Homo sapiens
Source: Orphanet rare diseases and associated genes

Associated genes (1):
- CDC73 (cell division cycle 73): disease-causing germline mutation(s) (gain of function), PMID:12434154

Disease: Hyperparathyroidism-jaw tumor syndrome
A rare genetic disease characterized by synchronous or metachronous occurrence of primary hyperparathyroidism and ossifying fibroma of the maxilla and/or mandible, associated with an increased risk of parathyroid carcinoma. Occurrence of renal cysts or tumors, multiple uterine polyps, and thyroid tumors has also been reported.
Identifier: ORPHA:99880
Parent terms: is a Inherited renal cancer-predisposing syndrome; is a Familial primary hyperparathyroidism
